abnormal cell morphology
Xenopus laevis, Xenbase phenotype annotations

Any unspecified morphological anomaly of the cell, such as, for example, abnormal shape or colour.

Identifier: XPO:0101636
Synonyms: abnormal morphology of cell

Genes whose perturbation gives this phenotype (9):
- fzd7.L (frizzled class receptor 7 L homeolog): morpholino injection PMID:23562607
- fzd7.S (frizzled class receptor 7 S homeolog): morpholino injection PMID:23562607
- gipc1.L (GIPC PDZ domain containing family member 1 L homeolog): morpholino injection PMID:33500317
- gpr4l.2.S (G protein-coupled receptor 4 like gene 2 S homeolog): mRNA injection PMID:26244992
- gpr4l.L (G protein-coupled receptor 4 like gene 1 L homeolog): mRNA injection PMID:26244992
- lrp2.L (LDL receptor related protein 2 L homeolog): morpholino injection PMID:33500317
- rhoa.L (ras homolog family member A L homeolog): mRNA injection PMID:26244992
- rhoa.S (ras homolog family member A S homeolog): mRNA injection PMID:26244992
- wnt11b.L (wingless-type MMTV integration site family, member 11B L homeolog): morpholino injection PMID:24058481
